ARNT2 (aryl hydrocarbon receptor nuclear translocator 2)
Homo sapiens, ChEA3 tissue library, hematopoietic

Content: genes co-expressed with the factor in samples of this tissue

Co-expressed genes (300):
RPSAP29, CTD-2132N18.3, RP11-241F15.1, DOLK, PCYOX1, PRM3, CFAP144P1, GFOD2, MTMR12, PGCKA1, STRIP1, KCNRG, ARHGAP21, RP11-296E7.1, AIP, RP11-439K3.4, ARGFXP1, CRYZL1, GTPBP10, AATF, PLIN5, CNTN1, FKRP, RP1-258N20.3, FGD5,
RP11-263C16.2, CTD-3105H18.18, ANKRD20A9P, YTHDF3, LDOC1, OLA1P2, RPS24P1, PABIR3, SSX5, SLC25A4, CD300C, RP11-659P15.2, KAT8, ANKRD18B, ILKAP, COQ10B, CFAP221, FRAT2, AP1S3, TMX2, GALK1, SMIM10L1, MGAT5B, UBE2L4, GNG4,
ZNF275, CNKSR3, SELENOWP1, TMEM192, CATSPER2, FDX1, AC008132.13, AC079907.1, ADH5P3, LNX2, SNX21, DAPK2, RP11-805L22.2, B3GNT6, ZNF716, C2orf80, PLA2G4C, UTP20, WFDC1, STK33P1, PLA2G2C, CPAMD8, MRLN, RP11-1281K21.1, TPT1P14,
IFNAR2, ARGFXP2, FBLIM1, SCRG1, THUMPD1, SLC39A5, TBC1D8, AP4S1, ARSF, RP11-34P1.1, AC012454.4, AC083863.5, CTC-273B12.7, TMEM106B, BLOC1S3, KERA, KIF19, LDHC, SEPTIN14, CEACAM19, FRRS1L, SERINC1, ZNF568, RP11-415I12.1, NARF,
PRRC2B, MGP, ANKS1B, RP11-1223D19.1, ANKRD45, MPLKIP, SLC35E3, CFAP299, MYO15A, AL353662.1, SLITRK2, P2RX5-TAX1BP3, APOF, SLC16A10, CYP27C1, MPST, ZIK1P1, CDH19, LPIN3, AC136289.1, RP11-15G8.1, ADAMTS4, SYP, HDAC6, A1BG,
RP5-1012F16.2, OSR1, SBSPON, GDF6, OPRD1, DPPA4, CA5A, BDKRB1, PRELID3A, ENGASE, RP13-726E6.2, PSPN, RPL7AP15, KIAA1210, SAMD12, ETFBKMT, RP11-58E21.1, GAN, ZNF99, ERBB2, C1QTNF9, PNLIPP1, UGT2A3P7, CTC-260E6.9, SLC36A3,
RPGRIP1, GOLGA3, GGT6, KIF3A, MOGAT3, ZNF157, PIGR, PER2, ACE, RP11-382D8.5, PATE2, TRMT9B, C2orf92, EFCAB5, SHISA9, KIR3DX1, SLC1A2, PDCD6IPP2, RGS12, SAMD5, GAPDHP66, DRAXIN, GET1P1, PTPRT, OR10W1,
RP11-111M22.2, DCBLD1, RP11-74M13.4, KIF5A, RBM22P2, RHBG, OR10P1, UGT1A7, RP4-659I19.1, CIR1P1, AC006509.7, TOGARAM2, GREB1, CCDC40, SLC43A2, GJC1, OSBPL9P3, MARVELD3, ALG14, DSTNP2, GLB1L3, TSPAN10, RP11-304C16.3, TRIM72, FKBP3,
FCHO2, HINFP, RP11-99A14.1, ZPBP2, KNTC1, SLC1A6, SH2D3A, ING1, AC062022.1, SYNPO2L, FAM221A, U2AF1L4, HAMP, COL27A1, PLPP2, EIF5AP4, RIMS2, BMPR1A, AC005086.3, PRMT8, PTPN3, TCF23, DENND2C, FAAP24, LASP1NB,
ZNF382, FAM74A4, RP11-358L22.2, C4orf36, TNFRSF9, EGLN3, LIPH, EPN2, ALPP, SVOP, RP11-286N22.8, RP11-113I24.1, C6orf62, PKD1L2, SACM1L, TSLIG3C, PLAC8L1, CHRNB4, ZNF554, MX2, CORIN, PRELID3BP1, EMP2, MDS2, CFAP251,
MAGEB4, YWHAQP5, PTBP2, RILPL1, GPR157, CTD-2542C24.2, BCAS4, RFX4, MYH7B, RP11-98L12.2, NKAP, ANGPT4, ZFR2, ANAPC15, SCN3B, ARFRP1, ASAH2B, ZNF774, ITGA1, NF1P2, TLCD2, SLC29A4, GTF2IRD1, SPACA9, FUT1,
DISP2, VSNL1, RP11-876N24.1, ZNF529, IGHVII-30-43, MOBP, PAQR8, NDUFS5P2, RP11-426K3.1, EXD1, ZNF283, GSDMA, FABP2, TIPE3, OR1AB1P, PSPC1P1, SLC19A4P, ATP10B, FDX1P1, RP11-38O23.4, BP-21264C1.1, TMEM45B, SOWAHC, ZSWIM1, ZNF713
